Organism: Homo sapiens
Source: Harmonizome dataset DisGeNET Gene-Disease Associations
Set type: disease
Association: gene-disease associations curated from genetic association studies
Measurement: genetic association by data aggregation from genome-wide association and other genetic association studies

Genes (168):
TLR4, DRD1, DNMT3B, MROH5, BARX1, TNF, CHCHD2, SIRT1, THY1, CAST, CTSD, GLA, STAB1, TPO, PRDM2, PPIG, NCAPD2, HPGDS, LAMP3, FGF20, SEMA5A, UBE2K, NUDT1, COMT, MAOA,
SYN3, TLR2, PRKN, FNDC3B, CSNK1D, IGSF11, BCKDK, LRRK2, ZNF396, SLC6A3, RAB10, VDR, INTS4, SIRT2, SNCAIP, WASF2, STX1B, MAP2K4, WNT3, PAQR3, PMP22, GBA1, SCARB2, ATG7, CYP2D6,
BST1, GPX1, FBXO41, CALB1, LRRK1, IL1A, MRPS30, GPX3, ATG5, PDE10A, FGF10, PINK1, CYP2D7, HTRA2, DYRK1A, ABCB1, TREM2, SLC6A4, KAZN, PITX3, VEGFA, DRD2, MIDN, GSTT1, ACE,
WNT9A, NOD2, P2RX7, GABPA, NFE2L2, CBLL2, SOD2, TSHZ2, CYP1B1, SOD1, SPR, SMARCA2, APEX1, MTIF3, CHM, FASTK, LINGO1, CFAP20DC, TH, SNCB, UCHL1, AGER, MANEA, PON2, TMEM163,
AHR, CDK5, HSPA4, PLA2G6, HLA-DRB1, PLEKHN1, LAMP2, GAPDH, INO80C, MCCC1, NAA11, DPH6, NUCKS1, SREBF1, ZFP64, LDLRAD4, NQO1, PPARGC1A, ACMSD, MUL1, HLA-DRA, SMPD1, SERPINA3, GIGYF2, CSNK1G3,
RHOT1, TMEM230, GPNMB, TMEM212, MAPT, PTPDC1, EIF4G1, FBXO7, POLG, AKT1, CSNK1G2, APOE, GSTP1, TNFRSF21, MDGA2, BDNF, MC1R, NR4A2, GPX4, MAPK8IP1, ATG12, CCL2, GSTM1, SNCA, MTHFR,
MOK, ANXA1, DMRT2, SNCG, ATG16L1, VPS35, NAT2, MAOB, TLR9, APP, STK39, DNM1L, MAPK8, CYP1A1, IL18, IL1B, IL10, DRD3

Gene set: Sporadic Parkinson Disease
Link: https://www.disgenet.org/browser/0/1/0/C4511452
